early onset progressive encephalopathy with brain atrophy and thin corpus callosum
Homo sapiens, Rat Genome Database disease ontology annotations

An autosomal recessive intellectual developmental disorder characterized by onset at birth or in infancy of developmental delay, intellectual disability, seizures, secondary hypomyelination, cerebral atrophy, and thin corpus callosum that has material basis in homozygous or compound heterozygous mutation in the TBCD gene on chromosome 17q25.

Identifier: DOID:0070423
Synonyms: EARLY-ONSET PROGRESSIVE DIFFUSE BRAIN ATROPHY-MICROCEPHALY-MUSCLE WEAKNESS-OPTIC ATROPHY SYNDROME; PEBAT; TBCD-related condition; TBCD-RELATED DISORDERS
Parent terms: is a autosomal recessive intellectual developmental disorder; is a Atrophy; is a Nervous System Malformations
Evidence codes: IAGP association of genotype and phenotype

Genes annotated directly (1):
- TBCD (tubulin folding cofactor D): IAGP from ClinVar; IAGP from OMIM; IAGP from ClinVar PMID:17576681; 3 more
